Abnormal Facial Motor Nucleus Morphology MP:0000909
Mus musculus, Enrichr library MGI Mammalian Phenotype Level 4 2024

Set type: genes associated with a phenotype
Resource: http://www.informatics.jax.org/

Genes (9):
Bax, Bcl2, Casp2, Clcf1, Hoxa2, Hoxb1, Nmnat2, Nrp1, Vegfa
